GO term: protein insertion into ER membrane by stop-transfer membrane-anchor sequence
Species: Dictyostelium discoideum
Database: Gene Ontology annotations
Description: A process of protein insertion into the endoplasmic reticulum (ER) membrane in which stop-transfer membrane-anchor sequences become an ER membrane spanning helix.
Identifier: GO:0045050
Synonyms: protein insertion into endoplasmic reticulum membrane by stop-transfer membrane-anchor sequence; protein insertion into ER membrane, stop-transfer membrane-anchor sequence mediated; protein-endoplasmic reticulum insertion by stop-transfer membrane-anchor sequence; protein-ER insertion by stop-transfer membrane-anchor sequence; stop-transfer membrane-anchor sequence mediated protein insertion into ER membrane
Parent terms: is a protein insertion into ER membrane
Aspect: biological process
Evidence codes: IBA biological aspect of ancestor; ISS sequence or structural similarity

Genes annotated directly (2):
- DDB_G0268048 (UPF0172 protein): involved in, IBA
- DDB_G0276243 (hypothetical protein): involved in, IBA

Genes annotated directly: involved in, ISS (4):
- DDB_G0277149 (hypothetical protein)
- mmgt (TMEM32 family protein)
- tmem111 (DUF850 family protein)
- tmem93 (DUF786 family protein)
